Organism: Homo sapiens
Source: Harmonizome dataset HMDB Metabolites of Enzymes
Set type: metabolite
Association: protein-metabolite associations by manual literature curation
Measurement: association by literature curation

Genes (34):
CD36, PNLIPRP2, MOGAT1, LIPF, CETP, PNLIPRP1, PNPLA3, APOB, P4HB, PNLIP, LIPG, CPT1B, APOC3, LIPC, LIPE, DGAT1, MTTP, LPL, MGLL, PLB1, MOGAT2, MOGAT3, DGAT2, SLC27A1, CEL,
CPT1A, CES1, APOA1, LIPA, APOE, CPT2, PNPLA4, APOA5, APOA4

Gene list: TG(20:1(11Z)/16:1(9Z)/20:3(5Z,8Z,11Z))
Link: http://www.hmdb.ca/metabolites/HMDB50453
